Organism: Homo sapiens
Source: Enrichr library Rare Diseases AutoRIF Gene Lists
Set type: genes associated with a disease
Resource: https://amp.pharm.mssm.edu/geneshot/

Genes (27):
- ABO (ABO, alpha 1-3-N-acetylgalactosaminyltransferase and alpha 1-3-galactosyltransferase)
- AGA (aspartylglucosaminidase)
- AHR (aryl hydrocarbon receptor)
- AIDA (axin interactor, dorsalization associated)
- AVIL (advillin)
- BOLL (boule RNA binding protein)
- C1S (complement C1s)
- C2 (complement C2)
- C3 (complement C3)
- C5 (complement C5)
- C7 (complement C7)
- CA2 (carbonic anhydrase 2)
- CD14 (CD14 molecule)
- DLD (dihydrolipoamide dehydrogenase)
- F2 (coagulation factor II, thrombin)
- FEV (FEV transcription factor, ETS family member)
- HLA-A (major histocompatibility complex, class I, A)
- HLA-DPB1 (major histocompatibility complex, class II, DP beta 1)
- LTA (lymphotoxin alpha)
- MAL (mal, T cell differentiation protein (MAL blood group))
- MEFV (MEFV innate immunity regulator, pyrin)
- MPL (MPL proto-oncogene, thrombopoietin receptor)
- PGF (placental growth factor)
- PIP (prolactin induced protein)
- PTGS2 (prostaglandin-endoperoxide synthase 2)
- SRI (sorcin)
- TNF (tumor necrosis factor)

Gene set: Byssinosis
